Gene list: beta-galactoside (CMP) alpha-2,3-sialyltransferase activity
Species: Homo sapiens
Database: Harmonizome dataset GO Molecular Function Annotations 2023
Description: Catalysis of the reaction: CMP-N-acetylneuraminate + beta-D-galactosyl-(1->3)-N-acetyl-alpha-D-galactosaminyl-R = CMP + alpha-N-acetylneuraminyl-(2->3)-beta-D-galactosyl-(1->3)-N-acetyl-alpha-D-galactosaminyl-R. (Gene Ontology, GO_0003836)
Link: http://amigo.geneontology.org/amigo/term/GO:0003836
Set type: molecular function
Association: gene-molecular function associations from curated gene annotations
Measurement: association by literature curation

Genes (7):
- C20orf173 (chromosome 20 open reading frame 173)
- ST3GAL1 (ST3 beta-galactoside alpha-2,3-sialyltransferase 1)
- ST3GAL2 (ST3 beta-galactoside alpha-2,3-sialyltransferase 2)
- ST3GAL3 (ST3 beta-galactoside alpha-2,3-sialyltransferase 3)
- ST3GAL4 (ST3 beta-galactoside alpha-2,3-sialyltransferase 4)
- ST3GAL5 (ST3 beta-galactoside alpha-2,3-sialyltransferase 5)
- ST3GAL6 (ST3 beta-galactoside alpha-2,3-sialyltransferase 6)
